ROMO1
Homo sapiens, miEAA, miRTarBase mature

microRNAs (19):
hsa-miR-3652, hsa-miR-3666, hsa-miR-6787-3p, hsa-miR-3135b, hsa-miR-6890-3p, hsa-miR-6736-3p, hsa-miR-454-3p, hsa-miR-1304-3p, hsa-miR-4695-3p, hsa-miR-504-3p, hsa-miR-130b-3p, hsa-miR-301b-3p, hsa-miR-4772-3p, hsa-miR-301a-3p, hsa-miR-4295, hsa-miR-130a-3p, hsa-miR-4430, hsa-miR-122-5p, hsa-miR-106a-3p
